Organism: Pseudomonas aeruginosa PAO1
Source: Gene Ontology annotations
Aspect: cellular component
Evidence codes: IBA biological aspect of ancestor; IEA electronic annotation

Genes annotated directly (1):
- eno (enolase): part of, IEA; IBA

GO term: phosphopyruvate hydratase complex
A multimeric enzyme complex, usually a dimer or an octamer, that catalyzes the conversion of 2-phospho-D-glycerate to phosphoenolpyruvate and water.
Identifier: GO:0000015
Synonyms: enolase complex
Parent terms: is a catalytic complex; part of cytosol
